Organism: Homo sapiens
Source: miEAA, NPInter mature

microRNAs (20):
hsa-miR-759, hsa-miR-3140-3p, hsa-miR-125b-2-3p, hsa-miR-525-3p, hsa-miR-3179, hsa-miR-149-3p, hsa-miR-377-3p, hsa-miR-185-3p, hsa-miR-762, hsa-miR-323a-3p, hsa-miR-3153, hsa-miR-3202, hsa-miR-24-2-5p, hsa-miR-652-3p, hsa-miR-650, hsa-miR-122-3p, hsa-miR-4254, hsa-miR-30b-3p, hsa-miR-644a, hsa-miR-1321

microRNA set: G6PC3
